# oligodendrocyte progenitor proliferation

Organism: Danio rerio
Source: FishEnrichr library Phenotype GeneRIF
Set type: genes linked to the term through PubMed papers that mention both

Genes (11):
- ihhb (Indian hedgehog signaling molecule b)
- gle1 (GLE1 RNA export mediator)
- fbxw7 (F-box and WD repeat domain containing 7)
- sox10 (SRY-box transcription factor 10)
- gna12a (G protein subunit alpha 12a)
- gna13a (G protein subunit alpha 13a)
- pes1 (pescadillo ribosomal biogenesis factor 1)
- adgrg1 (adhesion G protein-coupled receptor G1)
- fzd8a (frizzled class receptor 8a)
- nf1a (neurofibromin 1a)
- nf1b (neurofibromin 1b)
